LINC01333
Homo sapiens, Enrichr library lncHUB lncRNA Co-Expression

Set type: genes whose expression correlates most with the named gene across public RNA-seq samples
Resource: https://amp.pharm.mssm.edu/lnchub/

Genes (100):
ACTL7A, ACTL7B, ACTL9, ACTRT2, ADAM11, AK5, ANKRD7, BOD1L2, BPIFA3, BSN, C10orf62, C11orf87, C16orf78, C16orf82, CACNG3, CACNG8, CAMK2A, CAMKV, CCDC42, CCDC70, CETN1, CHN1, CIMIP4, CMTM2, CPNE6,
CREG2, CYP46A1, DDN, DNM1, ENC1, ERC2, FRMPD4, GABRA4, GABRA5, GK2, GRIN1, GRIN2B, H1-7, HIPK4, HMGB4, HPCAL4, HTR2A, HTR5A, IQCF3, IRGC, KCNJ4, KCNS2, KCNV1, KIAA0513, KIF2B,
LELP1, MCHR2, MYT1L, NAPB, NCDN, NEUROD6, NRGN, OR14I1, P3R3URF, PACSIN1, PDHA2, PGK2, PHF24, PHYHIP, POM121L12, PPP3R2, PRKAR1B, PRKCG, PRM1, PRM2, PRR30, PTPN5, RAB3A, RBFOX1, RGS7BP,
SCN2A, SCN2B, SCP2D1, SLC12A5, SLC17A7, SLC4A10, SLC6A7, SMIM43, SNAP25, SNCB, SPPL2C, SSMEM1, STX1B, SULT4A1, SV2B, SYN1, SYN2, TAFA1, TEX38, TEX44, TPD52L3, UBQLN3, VSNL1, ZNRF4, ZPBP
